extracellular matrix structural constituent conferring tensile strength
Canis lupus familiaris, Gene Ontology annotations

A constituent of the extracellular matrix that enables the matrix to resist longitudinal stress.

Identifier: GO:0030020
Parent terms: is a extracellular matrix structural constituent
Aspect: molecular function
Evidence codes: IBA biological aspect of ancestor; IEA electronic annotation

Genes annotated directly: enables, IBA (17):
A0A8I3NDT6 CCBE1 COL10A1 COL13A1 COL18A1 COL19A1 COL1A1 COL23A1 COL24A1 COL27A1 COL3A1 COL4A3 COL4A4 COL5A3 COL8A1 COL9A3 SCARA3

Genes annotated directly: enables, IBA; IEA (12):
COL4A5, COL4A2, COL5A2, COL1A2, COL28A1, COL16A1, COL4A1, COL17A1, COL15A1, COL9A1, COL5A1, COL8A2

Genes annotated directly: enables, IEA (4):
- COL22A1 (collagen type XXII alpha 1 chain)
- COL4A6 (collagen type IV alpha 6 chain)
- COL6A2 (collagen type VI alpha 2 chain)
- COL9A2 (collagen type IX alpha 2 chain)
